Organism: Homo sapiens
Source: TransmiR v3, literature

Activated microRNAs (1):
- hsa-mir-328: AGS;SNU16, ChIP; PMID 35669102

Repressed microRNAs (1):
- hsa-mir-541: HEK-293T, Luciferase reporter assay; PMID 34768749

Transcription factor: MZF1 (myeloid zinc finger 1)
